# Calcium-mediated Signaling (GO:0019722)

Organism: Homo sapiens
Source: Enrichr library GO Biological Process 2026
Set type: genes annotated to a Gene Ontology biological process
Resource: http://www.geneontology.org/

Genes (100):
- ACKR2 (atypical chemokine receptor 2)
- ACKR3 (atypical chemokine receptor 3)
- ACKR4 (atypical chemokine receptor 4)
- AGTR1 (angiotensin II receptor type 1)
- ANK2 (ankyrin 2)
- APP (amyloid beta precursor protein)
- ATP1B1 (ATPase Na+/K+ transporting subunit beta 1)
- ATP2A2 (ATPase sarcoplasmic/endoplasmic reticulum Ca2+ transporting 2)
- BTK (Bruton tyrosine kinase)
- C3AR1 (complement C3a receptor 1)
- CALM1 (calmodulin 1)
- CALM2 (calmodulin 2)
- CALM3 (calmodulin 3)
- CALML3 (calmodulin like 3)
- CAMKK2 (calcium/calmodulin dependent protein kinase kinase 2)
- CCL20 (C-C motif chemokine ligand 20)
- CCL3 (C-C motif chemokine ligand 3)
- CCR1 (C-C motif chemokine receptor 1)
- CCR10 (C-C motif chemokine receptor 10)
- CCR2 (C-C motif chemokine receptor 2)
- CCR3 (C-C motif chemokine receptor 3)
- CCR4 (C-C motif chemokine receptor 4)
- CCR5 (C-C motif chemokine receptor 5)
- CCR6 (C-C motif chemokine receptor 6)
- CCR7 (C-C motif chemokine receptor 7)
- CCR8 (C-C motif chemokine receptor 8)
- CCR9 (C-C motif chemokine receptor 9)
- CCRL2 (C-C motif chemokine receptor like 2)
- CHRM3 (cholinergic receptor muscarinic 3)
- CX3CR1 (C-X3-C motif chemokine receptor 1)
- CXCL8 (C-X-C motif chemokine ligand 8)
- CXCR1 (C-X-C motif chemokine receptor 1)
- CXCR2 (C-X-C motif chemokine receptor 2)
- CXCR3 (C-X-C motif chemokine receptor 3)
- CXCR4 (C-X-C motif chemokine receptor 4)
- CXCR5 (C-X-C motif chemokine receptor 5)
- CXCR6 (C-X-C motif chemokine receptor 6)
- DEFB1 (defensin beta 1)
- DMPK (DM1 protein kinase)
- EDN1 (endothelin 1)
- EDNRB (endothelin receptor type B)
- EIF2AK3 (eukaryotic translation initiation factor 2 alpha kinase 3)
- FCGR3A (Fc gamma receptor IIIa)
- FKBP1B (FKBP prolyl isomerase 1B)
- FPR2 (formyl peptide receptor 2)
- GNA15 (G protein subunit alpha 15)
- HTR2B (5-hydroxytryptamine receptor 2B)
- IRGM (immunity related GTPase M)
- JPH1 (junctophilin 1)
- JPH2 (junctophilin 2)
- JPH3 (junctophilin 3)
- JPH4 (junctophilin 4)
- KSR2 (kinase suppressor of ras 2)
- LACRT (lacritin)
- LAT (linker for activation of T cells)
- LAT2 (linker for activation of T cells family member 2)
- LRRK2 (leucine rich repeat kinase 2)
- MCTP1 (multiple C2 and transmembrane domain containing 1)
- MCTP2 (multiple C2 and transmembrane domain containing 2)
- MCU (mitochondrial calcium uniporter)
- NCALD (neurocalcin delta)
- NMUR1 (neuromedin U receptor 1)
- NOS1 (nitric oxide synthase 1)
- NUDT4 (nudix hydrolase 4)
- OPRL1 (opioid related nociceptin receptor 1)
- ORAI1 (ORAI calcium release-activated calcium modulator 1)
- P2RX4 (purinergic receptor P2X 4)
- P2RX7 (purinergic receptor P2X 7)
- P2RY11 (purinergic receptor P2Y11)
- P2RY12 (purinergic receptor P2Y12)
- PDPK1 (3-phosphoinositide dependent protein kinase 1)
- PLA2G4B (phospholipase A2 group IVB)
- PLCE1 (phospholipase C epsilon 1)
- PLCG1 (phospholipase C gamma 1)
- PLCG2 (phospholipase C gamma 2)
- POMC (proopiomelanocortin)
- PPP1R9A (protein phosphatase 1 regulatory subunit 9A)
- PPP1R9B (protein phosphatase 1 regulatory subunit 9B)
- PPP3CA (protein phosphatase 3 catalytic subunit alpha)
- PPP3CB (protein phosphatase 3 catalytic subunit beta)
- PPP3CC (protein phosphatase 3 catalytic subunit gamma)
- PPP3R2 (protein phosphatase 3 regulatory subunit B, beta)
- PRKAA1 (protein kinase AMP-activated catalytic subunit alpha 1)
- PTGDR2 (prostaglandin D2 receptor 2)
- RCAN1 (regulator of calcineurin 1)
- RCAN2 (regulator of calcineurin 2)
- RCAN3 (regulator of calcineurin 3)
- RYR2 (ryanodine receptor 2)
- SAMD14 (sterile alpha motif domain containing 14)
- SELE (selectin E)
- SLC8A1 (solute carrier family 8 member A1)
- SLC9A1 (solute carrier family 9 member A1)
- SPHK1 (sphingosine kinase 1)
- TNFSF11 (TNF superfamily member 11)
- TNNI3 (troponin I3, cardiac type)
- TPCN2 (two pore segment channel 2)
- TREML1 (triggering receptor expressed on myeloid cells like 1)
- TRPM4 (transient receptor potential cation channel subfamily M member 4)
- TSPAN18 (tetraspanin 18)
- XCR1 (X-C motif chemokine receptor 1)
